Organism: Homo sapiens
Source: Harmonizome dataset HPA Cell Line Gene Expression Profiles
Set type: cell line
Association: gene-cell line associations by differential expression of gene across cell lines
Measurement: gene expression by RNA-seq

High expression (1037):
NFYC, ZFP69, OTX1, ZFR, EXO5, ZMPSTE24, ZNF684, SCMH1, SCNM1, YBX1, PRPF3, PPIE, KIAA0930, KDM4A, RLF, NDUFS2, COX19, WDR91, TMEM176B, NACA2, RPS19, MFSD2A, CNPY3, C1orf50, USF1,
PARP8, CAP1, SNX3, SAMHD1, SMAP2, RPS27, RNASET2, TKTL1, ZNF230, HEBP2, AZU1, FAM120B, AGO4, TXNRD2, MICAL1, ST3GAL3, RPL4, PPIAL4G, TPT1, PPIAL4C, PPT1, PPIAL4A, ARL8B, C2orf76, VPS36,
UBAC2, IRF2BP2, COX7A2, UFC1, PPCS, SZT2, RPS10, CEBPG, THBS4, RPS12, RPS17, NACA, PTGES3L-AARSD1, RPL15, HAL, RPL31, RPS8, SVBP, RPL21, EEF1B2, GON4L, LYST, SNHG32, PTGES3L, RPL10A,
RPLP0, DCAF12, CMYA5, TDRD7, SRP14, ATF6B, MAFG, ECH1, FOXD4L6, TOMM6, PPP1R27, EEF1A1, SFT2D1, HAX1, ATP5MGL, RPL23, GPCPD1, IL10RB, MCM9, HYAL3, RPL29, FOXD4L3, FCGR1A, TARBP1, TPP2,
CDC50A, RPS23, INTS6, PPIH, IL17RA, SAP18, GANC, DRC8, GOLGA8IP, DENND4B, DCAF8, RPL30, CFD, PEX11B, LYG2, UQCC2, RPS13, CCZ1B, COL9A2, FOXD4, CDK20, FANCE, SERF2, MTM1, SLC22A15,
SRF, DZANK1, SLC66A1, RPL5, CLIC1, RPS11, IRS2, ZNF564, NUDT7, CHD1L, APOC2, GNPAT, MRPS10, RAB4B-EGLN2, GOLGA8M, RPL37A, DRAM2, ARPC4, CHI3L1, KIF17, NFAM1, CEP20, LAMTOR2, S100A8, P3H1,
ABHD13, NUS1, SLC7A10, OTOA, CES1, YY1AP1, JMJD1C, BMP8B, RIMBP3B, GOLGA8K, TIPE2, LTK, RPS29, FUT4, TM9SF2, RPL14, PCID2, FCER1G, CITED4, CHTOP, PPIB, DNAJC5, OMG, RPL12, TEX30,
PLGLB2, NDUFAF1, RIMBP3, FOXJ3, FAM231D, CDC16, TENT5A, EGLN1, RPL34, RNASEL, TJAP1, GOLGA8T, AFG1L, RPL24, ZNF438, RPL18A, PDZD7, BTF3, KTI12, UQCRB, TLR2, RPS6, MEIOB, TUBGCP3, DISC1,
MEF2D, ECHDC1, SPDYA, FRY, LRRC8C, LDHAL6A, PYCARD-AS1, BST1, RIMBP3C, TRIT1, ZNF516, NPIPA8, AGT, PHIP, ABHD16A, ARNT, RSL24D1, MAPK14, COMMD3, MED8, TMBIM4, H3-3A, IL6R, ATP6V0B, CAT,
PRKCD, RNF146, BMP8A, PYM1, HRC, CD93, TPM3, IRX3, PBX3, DAZAP2, MEFV, WASH4P, AKR7A2, COL8A2, NLRP3, PIWIL4, NUDT17, RPS25, CDK19, SIRPB1, SOWAHD, RILPL2, GOLGA8J, PPP1R3G, RPL27,
LRIT3, FMO5, MAP3K1, LINC02908, RSPO1, NPIPA5, SIKE1, SH3BGRL, ATF4, GPR18, OAZ1, ITGB2, FLRT1, GLO1, CA7, RPS3A, CCN6, TNFSF13B, ORM1, KANSL1L, SLPI, MS4A7, SNUPN, SLC15A2, CPNE2,
PLGLB1, STING1, CSTA, EGLN2, RPS10-NUDT3, EIF3D, RPL37, SLC17A5, NCSTN, COMMD3-BMI1, MTRES1, CCDC144NL, DUSP7, TSNAX, SEC63, TMA7, IVD, ARL13A, COMMD10, GALR2, C12orf57, SLC2A9, EDEM3, IL12RB2, STK16,
RPL27A, AOAH, POC1B-GALNT4, MAP3K7, EMB, RPS9, UNC50, LYZ, ZNF658, ATP5MC2, ERP29, HCK, THSD7A, LINC02870, NPIPA1, SLC38A12, TMTC4, CD4, MAP4K2, UBA52, HLX, MLC1, NPIPA7, JAK2, CIRSR,
NUP214, SRPK3, CA2, PABPC4, UPF3A, REXO1, DNAH1, EPX, HIPK3, ZNG1A, IGSF6, ZCWPW2, ZSCAN5C, TMEM170B, CSF3R, DPP7, P4HB, HOMER3, ATF5, RNF123, RPS20, LRIF1, EEF1AKMT1, GOLGA8R, GOLGA8Q,
RET, LRTM3, SATB1, GOLGA8H, MACROH2A1, PARP15, GOLGA8O, COMT, ERCC5, COP1, TUBE1, ATG13, OXCT2, FAM220A, TMEM121B, MEIOC, SP9, CUL4A, RPL3, MYO15B, GOLGA8N, PRAM1, NPIPA2, HHIPL1, MTMR10,
RPL19, MRPL18, RNASEH2B, NSA2, THOC7, IRGM, ADRB1, MYO1F, CDADC1, C3orf80, TBCC, PNRC1, PEAK3, BMI1, CLTCL1, C1orf162, HERC2, C8orf44-SGK3, KLHDC3, SSR2, SMG5, ZNF77, APAF1, AMY1C, LAT2,
MYO1G, DBI, TBCA, CCDC12, CDKN2C, CCL5, LTAP1, KATNA1, RNF41, NAXD, HAT1, PXK, COL23A1, CCDC71, IRX5, FRAT2, TMEM116, ARHGEF33, HEMK1, MPEG1, PTGDS, CTDSP1, RGS19, S100A9, RBM26,
CEP57L1, DOCK8, RPL32, POLR3C, GFI1, RPSA, RGPD2, NPIPA3, MBNL1, CCZ1, PRSS12, ATP8B4, COX17, PCDHGA12, RPS16, FSCN3, ERMARD, ZFP2, CRAMP1, CHRNE, LILRB4, ALOX5AP, HADHB, NTSR1, KLHL10,
ZC3H12D, MTIF3, TRERF1, MYL12A, SPHAR, HDAC5, SERPINE3, FCGRT, ZCCHC3, MMP25, RAB4A, ARHGEF2, CITED2, ASS1, EMILIN2, SHISA7, RPL36A, NDUFB8, HCST, GLB1, RPL38, FBXL3, TXNDC12, SELENOF, ZDHHC11B,
LRRC41, SCIMP, SPNS3, MT1G, RPS21, CYTH4, CARD9, FLACC1, IPCEF1, COMMD6, ARID2, CCR2, MRPL9, PHACTR3, ZNF117, PPIA, XRCC1, SAP25, PINLYP, RNF5, TMEM91, RNASEK-C17orf49, APH1A, PIKFYVE, RNF220,
ALDH9A1, UBE2Q1, TARS2, RPL6, NDUFA13, GPR160, SLC35A1, C1orf54, PTMA, CFAP92, GOLGA8S, SLC25A30, PTPN6, PAN3, ABHD15, IL3RA, PHF14, BTBD18, SERPINF1, PNLDC1, SERINC4, ACVRL1, CDAN1, VPS72, DENND4A,
CNPY2, PRSS36, CHAMP1, SGK3, SATB2, LMO2, BAK1, FES, RGPD1, AMY1B, WBP4, GFRA3, KCNS1, RFXANK, LMBRD1, MCOLN2, FXYD1, N4BP2L2, PREB, STAR, RPE, GRB2, ATP5PB, PPA2, NLRC4,
PSMB10, CATSPERT, CWC27, CHAC1, CCDC32, ERICH6B, NCOA5, FTL, ZNG1B, PIK3CD, TBP, EYS, DLL1, MFSD1, BAG1, RPL7A, ADPGK, TM6SF1, VPS52, TFEC, SYNPO2, SRGN, NOP53, PNPLA1, INKA1,
HVCN1, RNF166, PREP, HDGF, SHOX2, SIRT7, IRAK3, RNFT1, EDEM1, TRAF3IP3, QTGAL, CLSTN2, IFNGR2, OSCAR, MRPL44, LRRFIP1, ARHGEF1, DNAI4, WIPI2, GRK2, ACAD9, GGACT, PFDN5, CYBA, CARS2,
FLT3, FDPS, FAM78A, MYB, KCNQ4, ADORA3, ANGPTL6, ZNF592, OSBPL5, ZNF124, LGALS9, BSG, ZNF318, CHRM4, CPNE9, MSH5-SAPCD1, DHRS9, TNF, RPS24, RPL35A, REPS1, NIPSNAP3B, NLRP12, FIBCD1, ULBP1,
SDHAF4, SCP2, MAGOHB, ERMAP, HDHD2, RPL17, ATP5F1EP2, NFATC1, ASH1L, NFKBIL1, CX3CR1, CYSLTR1, YIF1B, RING1, MAN2A2, ISY1, RPL11, HSD11B1, ZNF691, SREK1IP1, RASA3, KCNMB3, CD302, ZNG1C, FCGR2A,
RPS18, RUBCNL, FGL2, FAM107B, NUDT19, LAIR1, IRF8, RUMY3, MRC2, NDUFB5, AKAP7, NAV3, LVRN, CSF1R, CLEC11A, PHF10, MPC1, OGFRL1, CCDC59, GPN3, HIGD1B, PTPN9, ZNG1F, LPO, NDUFAF3,
HMGN3, SNX14, SEPHS2, KCNV2, VAT1L, TFDP1, SRSF3, TGDS, CYBC1, GIPC3, UTP6, KBTBD11, SLC75A1, NRDC, RNGTT, ARHGEF11, H2AB1, NKX3-2, RB1, TBX4, AIFM3, GMIP, TAX1BP1, CKM, MAD2L1BP,
LRRC37B, GRIPAP1, LAMP5, FLOT2, CCDC88B, ZNF12, DDOST, ITM2C, SOCS2, PTPRO, ORAI3, LIG4, AMY1A, EBF3, IRF5, DNAI3, ZFP36L2, SCUBE1, B3GNT8, SIGLEC1, NUDT16L1, HECA, XAF1, DGKH, CD163L1,
MBTD1, TMCO1, HDAC4, STAC3, MROH7-TTC4, TIPRL, ACOX3, TRIB3, CASP1, B3GNT7, SIRPA, MYCBP2, MBD4, B2M, ATP11A, SPG21, ATP6V1C2, POC1A, PARVG, LRCH4, SLC2A5, EPRS1, EIF2S2, ADAP1, PUS1,
AK2, CAPZA1, QRSL1, RFX5, ZNF280D, BEGAIN, GMFG, PTGER4, WDR37, TNFRSF1B, MFAP4, TOMM20, EFNA3, DMXL2, WDR93, UNC5C, PIK3AP1, SLC2A4RG, STK10, METTL21A, CD36, DNAAF9, TOP2B, ATP1A2, PIGB,
TADA2B, RPL22, SLC66A2, TXN2, ZNF274, CHRM5, RPSA2, UBA7, NOD2, RPL3L, TPH1, COXFA4L2, ZNF627, CFAP119, HIPK1, KIRREL2, VLDLR, BAZ2B, ST6GALNAC6, OS9, SCAF11, MTRNR2L9, CDK13, IL1RN, MRTFA,
CHADL, RTCA, UQCRH, DACH1, LILRB5, SEMA3G, TMEM105, SRGAP2, EAF2, PFDN2, C19orf38, GBP5, ANKRD18B, CLK2, FBXO15, RPS2, FAU, BAG6, WDFY4, ATG16L2, HLA-DRB5, RAB27A, ZNF273, ATP5F1E, GOLGA8G,
ZNF670, ZMYND12, RHOU, PIK3CB, C2, POMP, LST1, HOXA11, ARPC3, B9D2, CCER2, TIMMDC1, APOBR, PSMB8, CREG1, CD37, PYCR2, SHKBP1, SESN1, NSF, TCHH, BIN2, CDC40, GOLGA8F, OBI1,
NXT2, DOCK8-AS1, TFAP2E, NCK2, MT1F, PHYH, STX19, IGF2R, ABRACL, DENND10, RASGRP2, ATG5, GNA14, DLL4, CHSY1, RHOA, RPS6KA1, HYI, MANSC4, FRAT1, GPBP1L1, GOPC, PLPPR3, CSNK2B, TEKT5,
ADCY4, ARHGAP17, FBXO4, USF3, CYP2W1, NACC2, RPN2, TCP10L, CD1D, SLC26A8, TOR1AIP1, CACNA2D3, RAB24, CPNE8, RAP1B, NIM1K, ATP23, PSTPIP1, SGCA, TUBA1B, OR1F1, SLC7A11, RPL7, STXBP2, AOC1,
NUP42, TENT2, DAPL1, NXF3, MGST2, ZNF469, TAF11, UQCC4, PYCARD, MPG, CCDC28A, UPB1, MSRB2, ARHGAP45, GPR183, PAQR8, TMOD4, SIPA1, ZNF700, RPS3, CST3, OTOF, SMC1B, CEP43, RPS15A,
P2RY2, NMI, TOPBP1, KRCC1, PCYT2, TMPPE, RFT1, RPLP1, TMEM258, DLEU7, KCNN2, TMEM59, GPSM3, RYR1, NEK3, SLC10A4, PEX7, PET100, RPL23A, UHRF2, ALPK3, PLXND1, TP53BP2, KRTCAP2, SEC11A,
ARPC5, NAGA, MTMR14, SYNCRIP, RNH1, GRIN3B, KMT2D, MRPL54, DES, PLD6, SLC39A3, CAPN3, USP4, CHFR, MED13L, ARHGAP9, PARL, INPP5D, THBD, TRIM13, PDE1B, CIAO2A, FUT7, DENND1B, PTER,
ALDH1L2, ERO1B, PIK3R5, TMT1B, PRICKLE1, SPN, HSD17B13, UBE2J1, LTV1, PHGDH, LINC03040, CFAP97D1, CYBB, CPT2, EVI2B, NCF1, TMEM176A, FSD2, TASOR, PCCA, NDUFS3, SNRPC, G0S2, LATS1, USE1,
ADAMTS2, CLCN7, ZNF76, H2AZ1, MLANA, NKG7, NINJ2, MCMDC2, ELF1, SNRK, FOXD4L1, AIF1, NPM2, PACC1, TGIF2-RAB5IF, ZBTB34, PGA5, SLC49A3, SLFN12L, CCNYL1, BCKDHA, CFP, RHOT1, ZSWIM3, GPR132,
UBA2, MAP3K4, TBC1D22B, LTC4S, BEX1, BAP1, CAMKK2, GTF2B, ZNF669, NUCB2, RNF6, HEYL

Low expression (1131):
ITGA1, CHRNA3, IGF2, FUNDC1, NME9, PCDHGB3, MAMSTR, AKAP6, MYH11, GRAMD1C, NFIB, KDM6A, DLG2, TTC31, ZNF774, SRD5A1, METTL9, KBTBD3, PSMD11, CFAP157, GEMIN6, ABCC5, FBXW2, RAB30, RBBP9,
APOL2, GOLGA6L19, FAM76A, LHPP, SNTB2, RETSAT, NDRG4, CLIP3, SLC25A17, PTPA, GPT, KIF3A, KCTD7, TBC1D25, TSR2, TOP6BL, DCTN2, PITPNM3, DIP2C, LMTK2, DIPK1A, CHRNA5, TMEM129, SGMS1, MFN1,
PEX13, STIP1, PALS2, VEZT, ALG10, SIPA1L1, FAABTP, EML4, KLHL18, SCAI, INO80B, LMBR1, CPSF7, PEMT, DCAF13, MED22, PTGES2, PPP1R3E, TRIM66, PDAP1, MRPL19, SLC22A23, YWHAQ, TSR1, NTAQ1,
MOCS2, NAMPTP1, PEF1, CRYZ, NUTM2G, JPT1, BPHL, UVSSA, ANKIB1, FAM227A, COQ4, ZBTB26, RNF121, NDUFAF7, CDR2, KCTD21, DDB1, ELOA, SH3BGR, PAPSS1, CCSER2, GLTP, IPPK, SLC25A25, NDEL1,
CCDC124, PLA2G12A, INCENP, SYT7, MAOA, MAP2, IL15, HPX, KRT7, RBM12B-AS1, PFKFB1, SP6, FGFR2, CORT, EHD3, H2AC15, VTN, ENPP1, PLEKHG6, TMEM236, TVP23A, PRRT2, C1QL3, ABCC11, COL3A1,
RINT1, FLOT1, SMIM12, GPR137, SLC41A2, SF3B2, IGHMBP2, ESR2, TSLIG3A, GTPBP3, FKBP15, C9orf43, ATXN2, SMYD5, KYAT1, KIF4B, MRRF, LZTS3, SIN3B, PAFAH1B1, HSFX2, CENPN, PELO, TMEM120B, NAP1L4,
MAGEF1, PDLIM5, ALKBH2, RABGAP1, ORC2, PIGW, DNAJC16, PELP1, AMZ2, B3GAT2, RRM2, ETAA1, DCUN1D3, SPRYD4, KIF4A, RPP21, FNBP4, KLC2, MYLK2, TSPYL2, TMEM134, CYP3A5, ELAC2, FTSJ3, KPNA6,
RBL1, PPP1R11, NLGN2, HEATR5B, CAPRIN2, CASK, SUSD2, THTPA, CPTP, FAM86C1P, MDH1B, TRMT61B, KLC1, CCDC86, IPO8, ARHGAP5, NEIL2, VPS53, TYMSOS, GFOD2, ZHX1-C8orf76, TBC1D10A, ELOVL6, CFH, SYT1,
SETBP1, TMEM253, WNK3, COL17A1, SERPINA3, LMOD1, F2RL1, GULP1, SPTBN4, KRT19, TTC34, ADAM23, ADGRV1, GGN, MADCAM1, EYA4, GAD1, GRIN2C, GNG13, FSCN2, GNAT2, SYBU, VWA5B2, PLEKHG4B, SOX6,
ESR1, C1QTNF1, EXOC3L1, TACR2, HID1, CLDN11, AKAP3, SSC4D, RAB2B, OSBPL3, DAAM1, UTP15, SPTBN1, RABEP1, ELMOD2, PITPNA, SRI, KIF18A, VMA12, PGRMC2, USP28, SEC23A, TENT4A, NR3C2, FBXO21,
LRP2BP, RAD23B, SLC12A2, SUN1, BBOF1, CEP78, SFXN1, MPZL1, PIGL, MAP1LC3B2, ATP6V1E2, KCTD10, IRF2BPL, MGME1, HSFX1, MYO19, MIR3654, GPAM, DCTN1, DNAJC27, SOX15, HIP1R, MIS12, SLC27A4, HARS1,
CAMK2N2, NDST1, ATP2B1, CATSPERG, ACTR1A, PSMB7, ERCC6L, BICD2, AIRIM, IQCH, HACD3, GPR75, BRMS1L, SEC24B, L2HGDH, SPIN2A, CCHCR1, RALGAPB, ENTPD5, FAM199X, POLR1A, ATP2A1, COX15, RBM41, RABAC1,
RUFY3, FGD6, C10orf88, GOT2, POP1, CRIPT, CATSPERH, DFFA, TMEM139, DERL2, QTRT1, PPP2R2A, SLC35E3, MICAL3, PUS7, KPNA2, EIF2B2, DLEU1, PSMD2, RBM28, GNPTAB, TNRC6A, RSRC2, FAHD2A, NT5DC1,
WNT4, FKSG48, EPHA4, SCN9A, PLEKHN1, GEM, PCDHGA5, PDE2A, EHF, PCDHGB1, SSUH2, ROR1, PRR15L, CIMAP3, TRPM6, YWHAH-AS1, GALNT5, DCST2, PPP4R4, CFAP54, FTCD, PARM1, OLFM2, PLCH2, COL16A1,
GAS8-AS1, PERM1, H2AC7, KLHL31, LRRC73, SLC22A1, HSPA12A, ST7-OT4, KLB, CEACAM1, BGN, PORCN, FANCB, DDI2, LRRC8A, ADGRB2, MAST2, MRNIP, KIF23, LCLAT1, CLCN2, NAV2, SOS1, GPN2, EIF5,
NFATC2IP, JOSD1, PRDM15, VWCE, PRMT9, KPNB1, PCGF5, GNPNAT1, CLPTM1, CENPI, KLHL25, HSD11B1L, MREG, MAPK1IP1L, MACROD1, ELK1, COG1, GTF3C1, PPP1CB, TAB3, DNAJC30, NHLH1, NUP35, CFAP418, SLC44A2,
DTD2, KLHL11, PDP2, SF3A1, LAPTM4A, GLYCTK, CAND1, PIF1, GSTZ1, RELA, BSDC1, TRIM37, NUMA1, MAP4, FTSJ1, C2orf68, FDX2, ZNRD2, RDH14, BBS9, RAB10, RBM19, YIF1A, SPTAN1, SHPK,
SNX12, ICE1, GOLGA6L10, POLR2L, SIRT5, MRTFB, BTRC, PPP2R3B, PTCD3, CLN8, ABCF1, DDX1, SLC35F6, USP35, CCDC47, PIH1D2, SCO1, FBXL13, SEC14L1, SURF2, AFG2A, DPF3, KLHDC2, CD2BP2, TMEM234,
TCP11L1, CDC25B, SLC25A22, METAP1, ZBTB21, CHMP2B, GPS2, DHX16, VARS2, PTRH1, STS, ADAT3, EIF2B4, TKFC, PRXL2B, ZC2HC1A, SLC38A7, SWI5, TM2D2, LHX4, PACS1, CLMP, TSPAN11, DCN, SPRED3,
HKDC1, ZSCAN18, PALM3, AK8, NNMT, ANGPTL4, SLC25A27, FGF7, TENM1, DNAH3, CHRNB2, PLXNA4, LUM, HPGD, TRPV6, RIPOR3, HES7, DHDH, FGF22, ABCC9, GJA9, ANGPT1, TAS2R31, EFHB, COX6B2,
GAS2, GRB7, RSPH14, PP2D1, SAMD12, KIF5A, BNC2, CCDC163, GSTO2, EIF2AK2, LGMN, CUL4B, MAP4K5, APOOL, MELK, YWHAE, OSBPL11, TIMM8A, SBF2, PEX14, TCP11L2, ATL2, VGF, RBM25, USP14,
ZNF664, REXO2, NFIA, RAD54B, SPATS2, WASHC3, TRIM32, TTC19, SNX17, COMMD1, TRIM62, TAF6L, ALKBH8, KDM4D, BICD1, EBLN2, MINK1, MID1, RAP2A, NUP62, MATN1, TTC21A, MGAT2, COA8, ZNF219,
RPS6KC1, PDZD11, DMWD, OSBP, CGN, EXOC2, GPR155, ERGIC1, C11orf65, PDK3, NECAP1, VTI1A, DNAL1, COPG2, PLPP3, PEX1, TEX10, TOR1AIP2, CD59, DLGAP5, PALLD, BCAT2, NUDCD1, INPP5F, DLG3,
EIF1AD, PGAP2, TRIM26, PGBD3, SCAF1, THNSL1, POLR3D, MAP2K4, VPS8, WDR43, NPEPPS, THAP5, KLHL27, GGCX, IER3, PJVK, PEX10, VEGFB, DDB2, SMTN, GFPT1, SPRED1, EIF5AL1, HSP90AA1, EIF2S1,
COL14A1, LSAMP, THRB, NR5A2, PTHLH, ABCB1, SPEF1, SHISA9, AQP6, DNAH12, ARHGAP28, PRKG1, PDGFRA, GALNT16, TMEM88, TDRP, NPB, ZAP70, GNAO1, B3GALT5, SEMA5A, TUBB8, STEAP1B, PDLIM3, EDA,
ANGPT2, RHBDL2, TMEM59L, PTTG2, ACHE, PCDHB11, AXDND1, AMZ1, ID4, PROM1, TNNC2, RIPK4, INPP5K, GRSF1, SSRP1, RFTN2, SLC6A6, MNMIP1, P2RX5-TAX1BP3, PALM2AKAP2, TRMU, ZNF248, DDR1, LIMK1, MTHFD1,
HNRNPUL2-BSCL2, ZFP36L1, SKIC3, AMDHD2, PGAP1, RGP1, CGRRF1, SMC6, FAM13A, PAIP2B, MYO9A, TIMM10, AOPEP, PLPP1, DPM2, GTF2E2, GATAD2A, TRIP13, NAA25, XPC, TMEM64, LRSAM1, TCOF1, NOL9, TAF9B,
ATP8A1, MCUB, TOX4, FER, ABHD16B, ZNF326, PPME1, SLC18B1, PHAX, AGO1, CCDC127, H2BC17, CALM1, EEIG1, HYKK, SACK1D, RUBCN, ALPK2, UBE2G1, KCMF1, PLCXD2, AHDC1, SLF2, MED14, TMEM243,
CCDC17, NOL10, SRBD1, EIF2AK3, ACP1, TESK1, PEG10, PIAS4, DHX33, POLA2, MED27, YY2, BCL9, PHOSPHO2, BICRA, LINC01560, GEMIN5, NSFL1C, SAMD8, TMEM214, CASTOR2, LETM2, ZNF714, SGCE, ASXL1,
RACGAP1, SGPP2, TBC1D4, LCOR, TENT4B, ATP6V1H, RNF141, TRIM3, FAM185A, HECTD3, PTGES, CDCA5, AUTS2, AOC3, FADS3, STAMBP, RC3H2, ASTN2, CMC2, TSC1, GCNT3, ALPL, SYT2, SYT5, PDE11A,
SEC14L5, ATRNL1, CCDC181, JSRP1, KCNS3, ZNF385B, ECM2, KANK3, POU3F2, PAPPA, SLC8A2, FRMPD3, GREM1, USH2A, SHBG, RYR2, SDK2, ADH6, SLC5A11, OLFM1, LMO3, SH2D6, CXXC4, INHBC, RNF152,
COL10A1, CHRD, MAF, CFAP43, ZNF681, TMPRSS6, HEY2, CACNA2D1, TRIM23, PTPRM, VXN, DAPK3, IDE, BAAT, BTBD10, SNX22, BAG4, UCK1, GSPT1, SLC16A4, APEX2, FAM161A, SAR1A, DDX31, DPAGT1,
PRR7, RARS1, PARD6A, CDCA2, KIAA1217, ATP6V0E2, HSPA8, TMEM97, ISOC1, SEC61A2, CAMSAP2, DUSP11, TLE2, SLC25A4, TTC32, AP3M2, SLC37A3, TRIO, SYT15, FKBP2, UBE4A, NCKAP1, LNP1, SMU1, TUBB2A,
ACER3, GOLGA1, TRAF4, NAMPT, CLTC, PPM1G, MAP2K3, EMC6, MSH6, SEPTIN9, NR2C2AP, DDIAS, SGPL1, PNO1, ACBD5, DSTN, RSF1, UTP3, CCDC150, RASGRP1, TM4SF19, RBPMS, STXBP4, ATAT1, CFAP70,
CRIPAK, YWHAZ, GNL3L, SLC35C1, LCMT1, ZNF343, ABCF3, DLG1, CFAP36, EMSY, DPH1, LPIN1, ZNF599, ATE1, TMEM184B, KRIT1, HCCS, GMPPB, CKAP5, USP9X, APC, ECT2, CRY1, SLC35A4, MARCHF1,
S1PR2, ADM, ZDBF2, DZIP3, EZH1, TRMT1L, PTPN4, ARHGAP10, CTNNAL1, PARP2, KIF20A, DLC1, AURKB, KCTD16, LRBA, RAB3A, TMCC1, MAP2K1, UBE2Z, NAA40, RILPL1, WWC3, NBPF1, MAP4K3, DOCK9,
CDPF1, COMTD1, PIANP, SH3GLB2, EXOSC6, FSTL3, TNPO2, SMYD4, TIMCC, MTCL1, DCAF16, ARL3, RELL1, ZNF112, ABLIM2, GDPD2, KLK14, SERPINA5, MUC13, CAGE1, CALB2, TMEM204, CDHR5, DNAI7, KCNK9,
FOXH1, C22orf15, WDR72, USHBP1, MAPK10, DAND5, GLTPD2, FSTL4, KCNJ10, GALNT13, MMP16, STK32B, IGFN1, SPDEF, LXN, PEG3, FAXC, CACNA1D, MUC5B, DCDC1, CFAP73, DNER, SLC5A2, SMOC1, CAPN14,
CLDN6, TRIM67, SEMA3D, EGF, DISP3, TMEM178A, LRRN4CL, CYP39A1, CYP4F3, RELN, RASEF, DHDDS, EFCAB7, APPBP2, PHEX, SEPTIN10, MBNL2, ZNF436, TTPAL, ACOT7, ARID5B, WIPF2, TNRC6B, TMEM245, CHD6,
TIAM1, GOT1, ZNF827, COPS6, PSMD9, NAGK, NARS2, OSBPL10, PSMD12, LETM1, IMP4, BBX, TRIB1, FRS2, RPA1, C1orf74, CELF1, CCDC25, SYNE1, DUSP1, CLDND2, ESRP2, VAPB, PDZD8, PAWR,
TMEM70, GID4, GPR75-ASB3, DHRS1, H2BC5, TCAF1, PKM, BNIP3L, PFKM, EML6, BCAS1, PPAT, MKLN1, WDHD1, TMEM256, PHTF2, MYBBP1A, IDS, GOSR2, UBA1, RANGAP1, C11ORF48, RERE, CRLF3, WFS1,
ELMOD3, YIPF5, FXR2, AP3S2, APBB2, KDM7A, CISD1, ROBO4, ZWILCH, DNAAF2, NTMT1, KLF6, SPECC1L, EED, LAP3, GTF3C2, UNKL, ANKH, ENTPD4, TBCD, AMACR, NEDD1, TBL2, PCGF2, ASAP3,
TMEM109, MCC, RO60, EXT1, FBXO31, FPGS, CDC42EP2, NUP188, LSMEM1, RIOX2, ZNF142, BBS7, EXOC6B, REX1BD, C11orf24, ANK3, TXLNA, XRCC2, BCL9L, DUS2, ADAT1, PHLPP2, SLC15A4, ARHGEF12, MANEAL,
RANBP3, SIRT3, THRAP3, WDR17, MTRNR2L1, NEDD8-MDP1, ZNF626, NAALADL1, GUCY1B1, GP6, CCN3, SULF1, LRRC4B, PALMD, KRT14, HCAR2, HCAR1, NAP1L2, SCN3A, NCKAP5, TEX56P, ZNF486, ABCA4, BDNF, CYP26A1,
ERC2, SLC44A5, KCNE4, SFTPB, GFAP, DRICH1, CNTNAP2, PRELP, CELF4, SCN2A, ALB, CCDC110, CFHR1, ERBB4, FIGN, HOXC8, PRR15, GLI2, BEST4, SYT13, CC2D2B, GATA6, ZNF229, CACNG4, FIGNL1,
CCDC152, CYFIP2, SEMA4B, MRPL17, CTC1, LLGL1

Gene set: thp1
